# age related macular degeneration 6

Organism: Homo sapiens
Source: Alliance of Genome Resources disease annotations
Evidence codes: IAGP association of genotype and phenotype

An age related macular degeneration conferred by heterozygous mutation in the RAXL1 gene on chromosome 19p13.

Associated genes (1):
- RAX2 (retina and anterior neural fold homeobox 2): implicated, IAGP

Identifier: DOID:0110018
Synonyms: ARMD6
Parent terms: is a age related macular degeneration
